GO term: polarized epithelial cell differentiation
Species: Gallus gallus
Database: Gene Ontology annotations
Description: The process in which a relatively unspecialized cell acquires specialized features of a polarized epithelial cell. The polarized epithelial cell can be any of the cells within an epithelium where the epithelial sheet is oriented with respect to the planar axis.
Identifier: GO:0030859
Parent terms: is a epithelial cell differentiation; part of morphogenesis of a polarized epithelium
Child terms with annotated genes: establishment of epithelial cell apical/basal polarity (6)
Aspect: biological process
Evidence codes: IEA electronic annotation; ISS sequence or structural similarity

Genes annotated directly (3):
- ZDHHC7 (zinc finger DHHC-type containing 7): involved in, IEA
- SCRIB (scribble planar cell polarity protein): involved in, IEA
- RAB10 (RAB10, member RAS oncogene family): involved in, ISS

Further genes annotated to more specific terms (6):
CDC42, MSN, MYO9A, OPHN1, SH3BP1, SLC9A3R1
